increased mortality induced by ionizing radiation
Mus musculus (genes given as human orthologs), Harmonizome dataset MPO Gene-Phenotype Associations

greater sensitivity to doses of ionizing radiation that include ultraviolet light, X-rays, or gamma rays, resulting in death (Mammalian Phenotype Ontology, MP_0003992)

Link: http://www.informatics.jax.org/searches/Phat.cgi?id=MP:0003992
Set type: phenotype
Association: gene-phenotype associations from phenotyping studies of knockout mice
Measurement: association by various assays depending on phenotype

Genes (39):
ATM BID BRCA1 BRCA2 CCNG1 COPS6 ERC1 EWSR1 FUS GPX4 H2AX HMGN1 ING1 JAM2 KCNJ8 KITLG KMT2E MCPH1 MDC1 MDM2 MDM4 MRE11 MUS81 NBN NOS2
PARG PARP1 PARP2 PER2 PRKDC PTCH1 RASSF1 RNF8 RPL27A SNAI2 TP53 TP53BP1 UIMC1 USP1
